Organism: Caenorhabditis elegans
Source: WormEnrichr library GO Biological Process AutoRIF
Set type: genes linked to the term through PubMed papers that mention both

Genes (41):
daf-2 alh-1 acs-4 psd-1 ads-1 crt-1 tat-1 rsp-3 fat-6 nex-3 Y105E8A.20 lgg-1 daf-7 nape-1 nex-2 fat-7 pyp-1 tat-5 rab-3 acl-7 far-1 rsks-1 mboa-6 tat-3 mboa-7
nex-4 cysl-3 mdt-28 fard-1 adh-1 asp-1 cept-1 tat-4 sfa-1 nape-2 nex-1 F40A3.3 tat-6 mdt-15 tat-2 slcr-46.3

Gene set: phosphatidylethanolamine metabolic process (GO:0046337)
